mRNA (2'-O-methyladenosine-N6-)-methyltransferase activity (GO:0016422)
Homo sapiens, miEAA, GO Annotations indirect mature

microRNAs (1):
hsa-let-7a-5p
